# protein-containing complex stabilizing activity

Organism: Schizosaccharomyces pombe
Source: Gene Ontology annotations
Aspect: molecular function
Evidence codes: IBA biological aspect of ancestor

A molecular function that involves direct binding to one of the subunits of a protein-containing complex, thus preventing an interaction with a factor that would promote dissociation of the complex.

Genes annotated directly (1):
- atp11 (F1-ATPase chaperone Atp11): enables, IBA

Identifier: GO:0140777
Parent terms: is a molecular_function
